IRX2 (iroquois homeobox 2)
Homo sapiens, ChEA3 tissue library, brain

Content: genes co-expressed with the factor in samples of this tissue

Co-expressed genes (300):
RPS13, RPL12, CTB-63M22.1, RPL10A, RPL11, RPL36, RPS17, RPL13, RPL24, RPL35A, RPL22, RPS21, RPL32, RPL6, RPS26, BTF3, RPL18, RPS20, RPL35, RPL17-C18orf32, RPS2, RPL27, RPS23, RPS16, RP11-621K7.1,
RPLP2, RPL17, RPL14, RPS10, RP11-452G18.2, AC006386.1, AC012005.1, NACA, ZNF90, RPL38, RPS8, RPL13A, RPL37, NOP53, H3-3A, AC018738.2, RPS12, FAM110A, RPL31, RPLP0P2, RPL7A, YBX1, LRRC75A, ANP32B, RPS6,
RPL23, RP11-864N7.2, FAU, RPS28, RPL28, RPL23A, AC010970.2, RPSA, RP11-36C20.1, SNRPF, RPL12P38, AC016739.2, PCBP2, NACA4P, RPS19, RPL37A, RANBP1, GATC, AC090498.1, RPL30, HINT1, RPLP1, RP11-314A20.1, TMA7, HMGN1,
RPS25, RPL19, ATP5F1AP2, IGF2BP1, HNRNPM, NR2F2, RPS7, HNRNPAB, TRBV23OR9-2, MTND5P34, RP11-397K18.1, TRDJ4, RP11-449D8.3, TRBV22OR9-2, RP11-170L3.2, RPS17P17, RPS15, MRPS35P2, RP11-160C18.4, CTD-2206N4.1, OR7H2P, RP1-37N7.6, TRAV31, RP5-824H1.1, RP11-575M4.1,
TRBV24OR9-2, CSTP2, RPS18, NDUFB2P1, CSF2RBP1, TRAJ29, TRAJ45, RPL23AP54, IGLV3-7, RP11-507A3.1, RP11-292K15.1, IGLVVI-25-1, AC009237.6, AP000350.8, CTD-2151L9.2, AC027124.3, CH17-60O17.1, RP11-228O6.2, RP11-568A7.1, AC083939.1, RP11-541G7.4, RP11-138A23.1, TRAPPC2P4, RP5-1014O16.9, USP9YP15,
RPL22P5, AC074033.1, USP9YP33, RP11-499P1.1, LL22NC03-48A11.14, PRR20FP, RFPL4AP7, RP11-119F7.6, AC006022.4, RP1-232L22__A.1, TRAJ50, RP11-324E6.4, CYP46A4P, RP11-616M22.9, RP11-413N13.1, NPAP1P7, MTND4P17, RP11-143N13.4, RFPL4AP5, IGHV3OR16-6, CTD-2331H12.9, CYP2A7P1, SPRR2C, TRAJ60, RP11-366N18.5,
IGLVV-66, RPS12P5, KRTAP10-8, DUX4L1, DUX4L2, DUX4L3, DUX4L5, DUX4L6, RP11-100N3.2, TSPY18P, TSPY19P, RP5-1021I20.7, RP11-539E17.3, IGHJ1P, AC005042.1, AC006499.9, AC008622.1, AC010518.2, AC011380.1, AC012363.1, AC016734.1, AC022210.1, AC026449.1, AC055866.1, AC063956.1,
AC063956.2, AC069499.1, AC073130.2, AC098784.1, AC104581.1, AC105009.1, AL135842.1, AL138751.1, AL158839.1, AL162426.1, AL356135.1, AP001888.1, CH17-184J24.5, CR759815.1, CR847794.1, CT476828.15, CT476828.7, CT476828.8, GU182339.12, GU182339.6, GU182343.5, GU182347.12, GU182352.6, GU182354.3, GU182354.5,
GU182358.3, IGHD1-1, IGHD1-14, IGHD1-20, IGHD1-26, IGHD1-7, IGHD1OR15-1A, IGHD1OR15-1B, IGHD2-15, IGHD2-2, IGHD2-21, IGHD2-8, IGHD3-16, IGHD3-22, IGHD3-3, IGHD3-9, IGHD4-11, IGHD4-17, IGHD4-23, IGHD4-4, IGHD4OR15-4A, IGHD4OR15-4B, IGHD5-12, IGHD5-18, IGHD5-24,
IGHD5-5, IGHD5OR15-5A, IGHD5OR15-5B, IGHD6-13, IGHD6-19, IGHD6-25, IGHD6-6, IGHD7-27, IGHVIII-22-2, MICG, NMTRS-TGA3-1, RP1-66C13.2, RP11-145M9.2, RP11-157B13.10, RP11-324E6.8, RP11-467N20.8, RP4-655C5.7, RP6-166C19.18, RP6-166C19.23, TEX28P1, TEX28P2, TRBD1, TRDD1, TRDD2, TRDD3,
USP9YP24, VN1R105P, WI2-1043J20.1, XXBAC-BCX105G6.11, ZNF736P12Y, GU182353.5, GU182355.5, ELOCP12, ELOCP6, IGLV3-30, IGHD2OR15-2A, IGHD2OR15-2B, ELOCP35, RP11-1113L8.7, RP11-564H18.1, GU182360.3, RP11-1437A8.2, MTCYBP6, RP11-586K12.7, RP11-395E19.5, KRT18P53, AL049872.1, AC018902.1, IGKV2-36, TSPY16P,
REXO1L9P, AC007322.5, CH17-184J24.3, CH17-184J24.4, CH17-220P3.1, CH17-220P3.2, CH17-220P3.3, RP11-453N3.7, CT476828.1, CT476828.10, CT476828.12, CT476828.13, CT476828.14, CT476828.16, CT476828.17, CT476828.18, CT476828.19, CT476828.2, CT476828.23, CT476828.24, CT476828.25, CT476828.3, CT476828.4, CT476828.6, CT476828.9
